gga-miR-365-3p
Gallus gallus, miRDB v6.0

Method: targets predicted by MirTarget, scored from 50 to 100; a score above 80 is most likely real

Predicted targets, score 80 to 90 (49):
- ENTPD1 (ectonucleoside triphosphate diphosphohydrolase 1)
- HS3ST1 (heparan sulfate-glucosamine 3-sulfotransferase 1)
- CREB3L2 (cAMP responsive element binding protein 3 like 2)
- PGP (phosphoglycolate phosphatase)
- LSM11 (LSM11, U7 small nuclear RNA associated)
- GNPNAT1 (glucosamine-phosphate N-acetyltransferase 1)
- CBP8Y1 (corneous beta protein family 8 subfamily Y member 1)
- ANK3 (ankyrin 3)
- WDR37 (WD repeat domain 37)
- FZD5 (frizzled class receptor 5)
- STK4 (serine/threonine kinase 4)
- ABCC5 (ATP binding cassette subfamily C member 5)
- SDF2L1 (stromal cell derived factor 2 like 1)
- CALN1 (calneuron 1)
- POPDC3 (popeye domain containing 3)
- NUP188 (nucleoporin 188)
- BDNF (brain derived neurotrophic factor)
- STRBP (spermatid perinuclear RNA binding protein)
- TAF5 (TATA-box binding protein associated factor 5)
- BCLAF3 (BCLAF1 and THRAP3 family member 3)
- KCNQ1 (potassium voltage-gated channel subfamily Q member 1)
- SIAH3 (siah E3 ubiquitin protein ligase family member 3)
- HRH4 (histamine receptor H3)
- KLF12 (Kruppel-like factor 12)
- CTNNAL1 (catenin alpha like 1)
- ODC (ornithine decarboxylase)
- KAT7 (lysine acetyltransferase 7)
- CREBRF (CREB3 regulatory factor)
- ZMYM4 (zinc finger MYM-type containing 4)
- AHSA2 (AHA1, activator of heat shock 90kDa protein ATPase homolog 2)
- GPR135 (G protein-coupled receptor 135)
- PHC3 (polyhomeotic homolog 3)
- TBCK (TBC1 domain containing kinase)
- NR3C2 (nuclear receptor subfamily 3 group C member 2)
- ZBTB26 (zinc finger and BTB domain containing 26)
- SSH2 (slingshot protein phosphatase 2)
- RNF151 (ring finger protein 151)
- ARHGAP40 (Rho GTPase activating protein 40)
- MYLK (myosin light chain kinase)
- HACD3 (3-hydroxyacyl-CoA dehydratase 3)
- RPS6KA6 (ribosomal protein S6 kinase A6)
- OSBPL10 (oxysterol binding protein like 10)
- ZNF385D (zinc finger protein 385D)
- EPC1 (enhancer of polycomb homolog 1)
- PROX1 (prospero homeobox 1)
- H4C35 (H4 clustered histone 35)
- GIT2 (GIT ArfGAP 2)
- SLC35B3 (solute carrier family 35 member B3)
- A1CF (APOBEC1 complementation factor)

Predicted targets, score 90 to 100 (27):
- ADM (adrenomedullin)
- ALKAL2 (ALK and LTK ligand 2)
- ANKRD17 (ankyrin repeat domain 17)
- ANKS1A (ankyrin repeat and sterile alpha motif domain containing 1A)
- ATVR1 (serine/threonine-protein kinase receptor)
- FAM91A1 (family with sequence similarity 91 member A1)
- GIN1 (gypsy retrotransposon integrase 1)
- GPA33 (glycoprotein A33)
- JADE2 (jade family PHD finger 2)
- MYLIP (myosin regulatory light chain interacting protein)
- PAX6 (paired box 6)
- PLCB4 (phospholipase C beta 4)
- PRKAR2A (protein kinase cAMP-dependent type II regulatory subunit alpha)
- RICTOR (RPTOR independent companion of MTOR complex 2)
- SCG3 (secretogranin III)
- SGK1 (serum/glucocorticoid regulated kinase 1)
- SGK3 (serum/glucocorticoid regulated kinase family, member 3)
- SKI (SKI proto-oncogene)
- SMURF1 (SMAD specific E3 ubiquitin protein ligase 1)
- SRGAP1 (SLIT-ROBO Rho GTPase activating protein 1)
- SYNJ1 (synaptojanin 1)
- TIAM2 (T-cell lymphoma invasion and metastasis 2)
- TRHDE (thyrotropin releasing hormone degrading enzyme)
- UGCG (UDP-glucose ceramide glucosyltransferase)
- USP33 (ubiquitin specific peptidase 33)
- XKR6 (XK related 6)
- ZNF644 (zinc finger protein 644)

Transcript models since retired from RefSeq, score 80 or more (40):
XM_015290131, XM_015290892, XM_015290668, XM_015297806, XM_015290133, XM_004947772, XM_015290674, XM_015285443, XM_015290681, XM_015286137, XM_015283951, XM_015290127, XM_015290672, XM_015276099, XM_015290678, XM_015290670, XM_015290680, XM_015292386, XM_015290673, XM_004947774, XM_015283795, XM_015298966, XM_015290667, XM_015283950, XM_015290666,
XM_015290677, XM_015290866, XM_015276101, XM_015296354, XM_015290132, XM_015286139, XM_015290669, XM_015278705, XM_015290134, XM_015286140, XM_015286142, XM_015272565, XM_015290684, XM_015290671, XM_015286136
